Leukocytes
Homo sapiens, Enrichr library PhenGenI Association 2021

Set type: genes mapped to variants associated with a trait
Resource: https://www.ncbi.nlm.nih.gov/gap/phegeni

Genes (24):
- GSDMA (gasdermin A)
- PSMD3 (proteasome 26S subunit, non-ATPase 3)
- HLA-DRB1 (major histocompatibility complex, class II, DR beta 1)
- MIR6884 (microRNA 6884)
- LOC102724103
- HLA-F-AS1 (HLA-F antisense RNA 1)
- NCR3 (natural cytotoxicity triggering receptor 3)
- HCG27 (HLA complex group 27)
- HCG22 (HLA complex group 22)
- LST1 (leukocyte specific transcript 1)
- WASF5P (WASP family member 5, pseudogene)
- HLA-F (major histocompatibility complex, class I, F)
- SNORD124 (small nucleolar RNA, C/D box 124)
- THRA (thyroid hormone receptor alpha)
- HLA-DQA1 (major histocompatibility complex, class II, DQ alpha 1)
- CSF3 (colony stimulating factor 3)
- IKZF3 (IKAROS family zinc finger 3)
- LRRC3C (leucine rich repeat containing 3C)
- HLA-DRB5 (major histocompatibility complex, class II, DR beta 5)
- HLA-B (major histocompatibility complex, class I, B)
- HLA-C (major histocompatibility complex, class I, C)
- HLA-DRB9 (major histocompatibility complex, class II, DR beta 9 (pseudogene))
- C6orf15 (chromosome 6 open reading frame 15)
- MED24 (mediator complex subunit 24)
